Organism: Mus musculus
Source: Gene Ontology annotations
Aspect: biological process
Evidence codes: IEA electronic annotation; IGI genetic interaction; IMP mutant phenotype; NAS non-traceable author statement

Genes annotated directly (26):
- Smad4 (SMAD family member 4): acts upstream of or within, IMP PMID:15215210
- Gata4 (GATA binding protein 4): acts upstream of or within, IMP PMID:9136933
- Plpp3 (phospholipid phosphatase 3): acts upstream of or within, IMP PMID:12925589
- Nat8f5 (N-acetyltransferase 8 (GCN5-related) family member 5): involved in, NAS PMID:11397015
- Nat8f2 (N-acetyltransferase 8 (GCN5-related) family member 2): involved in, NAS PMID:11397015
- Lrp6 (low density lipoprotein receptor-related protein 6): acts upstream of or within, IGI with Lrp5 PMID:15142971 | involved in, IEA
- Ugdh (UDP-glucose dehydrogenase): acts upstream of or within, IMP PMID:15755804 | involved in, IMP PMID:14505572
- Amot (angiomotin): acts upstream of or within, IMP PMID:12676095
- Chrd (chordin): acts upstream of or within, IMP PMID:12810603
- Acvr2b (activin receptor IIB): acts upstream of or within, IGI with Acvr2a PMID:10452853 | involved in, IEA
- Ctnnb1 (catenin beta 1): acts upstream of or within, IMP PMID:8582267
- Nat8f3 (N-acetyltransferase 8 (GCN5-related) family member 3): involved in, NAS PMID:11397015
- Zbtb17 (zinc finger and BTB domain containing 17): acts upstream of or within, IMP PMID:14560010
- Nat8f1 (N-acetyltransferase 8 (GCN5-related) family member 1): involved in, NAS PMID:11397015
- Frs2 (fibroblast growth factor receptor substrate 2): acts upstream of or within, IMP PMID:15870281
- Acvr2a (activin receptor IIA): acts upstream of or within, IGI with Acvr2b PMID:10452853 | involved in, IEA
- Tenm4 (teneurin transmembrane protein 4): acts upstream of or within, IMP PMID:15489520
- Nodal (nodal growth differentiation factor): acts upstream of or within, IMP PMID:14607953
- Dact1 (dishevelled-binding antagonist of beta-catenin 1): acts upstream of or within, IMP PMID:19701191
- Acvr1 (activin A receptor, type 1): acts upstream of or within, IMP PMID:17117439
- Nsd1 (nuclear receptor-binding SET-domain protein 1): acts upstream of or within, IMP PMID:12805229
- Ldb1 (LIM domain binding 1): acts upstream of or within, IMP PMID:12490556
- Rnf2 (ring finger protein 2): acts upstream of or within, IMP PMID:12589020
- Lhx1 (LIM homeobox protein 1): acts upstream of or within, IMP PMID:15355796
- Lrp5 (low density lipoprotein receptor-related protein 5): acts upstream of or within, IGI with Lrp6 PMID:15142971 | involved in, IEA
- Nat8 (N-acetyltransferase 8 (GCN5-related)): involved in, IMP PMID:11397015

Further genes annotated to more specific terms (11):
Foxa2, Wnt5a, Srf, Hhex, Ets2, Megf8, Prickle1, Gdf3, Zic3, Crb2, Otx2

GO term: gastrulation with mouth forming second
A gastrulation process in which the initial invagination becomes the anus and the mouth forms second.
Identifier: GO:0001702
Synonyms: deuterostomic gastrulation
Parent terms: is a gastrulation
Child terms with annotated genes: ingression involved in gastrulation with mouth forming second (1); epiboly involved in gastrulation with mouth forming second (1); primitive streak formation (12)
